Organism: Homo sapiens
Source: DGIdb

Targets (4):
- IDH1 (isocitrate dehydrogenase (NADP(+)) 1): DTC
- NFE2L2 (NFE2 like bZIP transcription factor 2): DTC
- PAX8 (paired box 8): DTC
- SMAD3 (SMAD family member 3): DTC

Compound: TCMDC-125653
